GO term: nuclear RNA-directed RNA polymerase complex
Species: Rattus norvegicus
Database: Gene Ontology annotations
Description: A complex required for RNAi mediated heterochromatin assembly. In S. pombe this contains RNA-directed RNA polymerase, a putative helicase and a protein containing a pap25 associated domain.
Identifier: GO:0031380
Synonyms: RDRC
Parent terms: is a RNA-directed RNA polymerase complex; is a nuclear protein-containing complex
Aspect: cellular component
Evidence codes: IBA biological aspect of ancestor

Genes annotated directly (1):
- Znfx1 (zinc finger, NFX1-type containing 1): part of, IBA
